# metallopeptidase activity

Organism: Rattus norvegicus
Source: Gene Ontology annotations
Aspect: molecular function
Evidence codes: IBA biological aspect of ancestor; IDA direct assay; IEA electronic annotation; IMP mutant phenotype; ISO sequence orthology; ISS sequence or structural similarity; NAS non-traceable author statement; TAS traceable author statement

Catalysis of the hydrolysis of peptide bonds by a mechanism in which water acts as a nucleophile, one or two metal ions hold the water molecule in place, and charged amino acid side chains are ligands for the metal ions.

Genes annotated directly (15):
- Pitrm1 (pitrilysin metallopeptidase 1): enables, ISO
- Pmpcb (peptidase, mitochondrial processing subunit beta): contributes to, IDA PMID:7490252
- Adam17 (ADAM metallopeptidase domain 17): enables, IEA; ISS; ISO
- Mmp2 (matrix metallopeptidase 2): enables, TAS PMID:11826121; IEA; ISO
- Adam10 (ADAM metallopeptidase domain 10): enables, IEA; ISS; ISO
- Mmp8 (matrix metallopeptidase 8): enables, IDA PMID:16153442; IEA
- Brcc3 (BRCA1/BRCA2-containing complex subunit 3): enables, ISS; ISO
- Ace2 (angiotensin converting enzyme 2): enables, IEA; IBA; ISO
- Ece2 (endothelin-converting enzyme 2): enables, TAS PMID:15060002; IEA
- Adam1a (ADAM metallopeptidase domain 1a): enables, NAS PMID:9358007; IEA
- Adamts4 (ADAM metallopeptidase with thrombospondin type 1 motif, 4): enables, IEA; ISS; ISO
- Pmpca (peptidase, mitochondrial processing subunit alpha): contributes to, IDA PMID:7490252
- Ace (angiotensin I converting enzyme): enables, IMP PMID:11299220; IEA; IBA; ISO
- Ace3 (angiotensin I converting enzyme (peptidyl-dipeptidase A) 3): enables, IEA; IBA
- Mmp9 (matrix metallopeptidase 9): enables, IDA PMID:11826121; IEA; ISO

Genes annotated directly: enables, IEA (81):
Adamts2 Adam34l Zmpste24 Mmp23 Adamts6 Ece1 Adam26a Phex Adam23 Adam22 Adam24 Adamts10 Adam19 Lta4h Adamts13 Adam1b Npepps Ecel1 Mep1b Adam4 Adamts8 Adamts19 Adamts15 Adam29 Dpp3l1
Aopep Adamts20 Brcc3dc Erap1 Mmp20 Adam3 Adamts12 Rnpep Tll2 Adam34 Adam32 Rnpepl1 Mmp19 Adamts1 Thop1 Adamts17 Bmp1 Amz2 Lvrn Adam5 Adamts3 Mmp16 Mmp27 Adam21 Mmp12
Mmp13 Lnpep Astl Trhde Mmp10 Mmp15 Mmp24 Mmp28 Adam33 Adam18 Amz1 Adamts16 Adam12 Mmp21 Mmp1b Adamdec1 Adamts14 Mmp25 Tll1 Mmp17 Adam11 Adam25 Mmp14 Adam30 Adamts18
Adam2 Nln Adam7 Mipep Mmel1 Adam6

Genes annotated directly: enables, IEA; ISO (19):
- Pappa (pappalysin 1)
- Mmp7 (matrix metallopeptidase 7)
- Adam28 (ADAM metallopeptidase domain 28)
- Adam15 (ADAM metallopeptidase domain 15)
- Mme (membrane metallo-endopeptidase)
- Afg3l2 (AFG3 like matrix AAA peptidase subunit 2)
- Mmp3 (matrix metallopeptidase 3)
- Mmp11 (matrix metallopeptidase 11)
- Adam9 (ADAM metallopeptidase domain 9)
- Adam8 (ADAM metallopeptidase domain 8)
- Adamts7 (ADAM metallopeptidase with thrombospondin type 1 motif, 7)
- Enpep (glutamyl aminopeptidase)
- Kel (Kell metallo-endopeptidase (Kell blood group))
- Adamts5 (ADAM metallopeptidase with thrombospondin type 1 motif, 5)
- Adamts9 (ADAM metallopeptidase with thrombospondin type 1 motif, 9)
- Pappa2 (pappalysin 2)
- Cops5 (COP9 signalosome subunit 5)
- Mep1a (meprin A subunit alpha)
- Anpep (alanyl aminopeptidase, membrane)

Further genes annotated to more specific terms (68):
AABR07002969.1, Afg3l1, Agbl1, Agbl2, Agbl3, Agbl4, Agbl5, Agtpbp1, Atp23, Cirop, Cndp1, Cndp2, Cpa1, Cpa2, Cpa3, Cpa4, Cpa5, Cpa6, Cpb1, Cpb2, Cpd, Cpe, Cpm, Cpn1, Cpq,
Cpz, Dnpep, Dpep1, Dpep2, Dpp3, Eif3f, Eif3h, Ermp1, Folh1, Ide, Lap3, Lmln, Matcap1, Mbtps2, Metap1, Metap1d, Metap2, Mmp1, Mpnd, Mysm1, Naalad2, Nrdc, Nudt16, Oma1, Pepd,
Potec, Prcp, Prep, Psmd14, Rce1, Spg7, Sprtn, Stambp, Stambpl1, Trabd2b, Uqcrc2, Vash1, Vash2, Xpnpep1, Xpnpep2, Xpnpep3, Ybey, Yme1l1

Identifier: GO:0008237
Parent terms: is a peptidase activity
Child terms with annotated genes: metalloendopeptidase activity (113); metalloexopeptidase activity (63); metal-dependent deubiquitinase activity (10)
